HOXD3 (homeobox D3)
Homo sapiens, ChEA3 tissue library, lymphatic

Content: genes co-expressed with the factor in samples of this tissue

Co-expressed genes (300):
AADACP1, LAPTM4B, HOXD1, ARHGAP21, BTBD3, PCDHA6, FKBP9, RP11-64D22.5, RNF217, CTNND1, KCTD1, LIMS3, MECOM, TSPAN12, H1-1, GPRC5B, RNF152, LRRTM1, ITGA11, DPEP3, AHNAK2, C1QL4, MTCO1P55, FGD5, YES1,
KLK10, NCKAP1, UACA, DAPL1, CDC42BPA, PTPN14, KCNK15, PRKCI, PTTG1IP, DHX32, S100A16, TEAD2, CNN3, ZFYVE9, SHE, NECTIN3, RBMS2, RP11-14I2.2, CDH13, THSD1, JAG1, DSP, BMPR2, RP11-112L18.1, MTND5P35,
CYFIP1, PTGS1, SEC31A, EPHX3, TNNI3, CTCFL, ATP9A, PRXL2A, CHEK2P3, LRP6, PARD3, RP13-644M16.1, ZNF521, CDK16, CTNNA1, PREX2, LAMA4, AKR1E2, CAVIN2, CTDSPL, JCAD, JUP, OR7E28P, LDB2, TM4SF18,
GNG11, TFPI, SOX17, CLDN3, IL6ST, GNG12, KIF1B, NFIB, OR7E89P, SEMA3A, TMEM44, LAMC1, ACVRL1, KCTD12, RP11-17M15.4, PPFIBP1, NUAK1, LEMD1, LIMS4, OR2W1, CTTN, CNTNAP3B, FAT4, IGKV1-12, SH3BGRL2,
LIMS1, ANO2, ARHGAP29, FZD4, NXN, ARHGEF12, ARHGEF28, RP11-560O20.1, LRCH2, RAI14, RIN2, VAMP3, KIF13A, AFAP1, MPDZ, DOCK9, TNFAIP1, PRSS37, PARVA, PPIC, EPHB4, WWTR1, IQCK, TMEFF1, ZNF618,
FAM171A1, ITGB1P1, ALPK3, EMP2, GCOM1, CRABP2, THSD7A, FAM114A1, SASH1, CPNE2, CCDC149, PLS3, BACE2, MID1, MEX3A, AKAP12, PCDHB7, TEX2, TBC1D8, MTCO3P8, PDLIM5, TPD52L2, CAVIN1, TSPYL5, APP,
CAMSAP2, SPON1, TJP1, SNX12, MYOF, TAL1, CLEC14A, ZNF704, TEK, RBM17P2, TJP2, CNTNAP3, TPM4, PKP4, KIF1C, KALRN, CADPS2, ID1, ADGRF5, GPR161, ITGBL1, PTGFRN, DOCK4, STON2, PECAM1,
ANXA2, SH3D19, AFDN, M1AP, RBFOX2, PTK2, SPIRE1, NRP2, RP11-126O22.3, CRIM1, EXT1, TM4SF1, TANC1, CDK2AP1, ATL3, AFAP1L1, VIM2P, HOXD10, PAFAH1B2, NALCN, PCDHGB7, TLL1, AC003080.4, ST6GALNAC3, PRIMA1,
MYCT1, MYH10, PLA2R1, BMP6, FZD9, COL4A2, MTND5P30, TIPE3, GALNT18, EFNB2, OR5D17P, CFAP58, MPZL1, APLP2, CRACD, CST1, MAPKAP1, THBS1, PKHD1L1, WWC2, DOCK1, TUBB6, LRRC8A, MEIS1, CABLES1,
STARD13, CH17-60O17.7, ARRB1, GJA1, KBTBD11, SGMS2, TIE1, PLSCR4, BEND7, MFAP3L, AC112198.1, MTND5P27, RP5-972B16.2, KLHL4, NOMO1, FZD6, RNF148, PLK2, NID2, HIP1, PHACTR2, TXNDC5, ICMT, ALDH1A1, AP000349.1,
AP000349.2, SOCS6, SPHK1, TSPAN9, KDR, KIAA1671, FXYD4, ELAPOR2, ARMCX1, GJD3, SCGB2A1, HSD3BP5, ZC3H12C, RAB11FIP5, COL4A1, ATRN, MAGI1, ART4, TENM3, SH3PXD2B, OR13G1, IGLV3-27, CDH5, NOX4, MYO1C,
ITGB3, TGFBRAP1, FRMD6, TEAD1, SCN5A, ADAMTS12, TANC2, LRRC1, P4HA3, PPM1F, LOX, SPTBN1, VSIG10, AC073109.2, ROS1, KLK7, RHOBTB1, VANGL1, ANKRD50, GNB4, TACSTD2, MYO1D, MRPL35P1, ANGPT2, HOXD9
